Organism: Homo sapiens
Source: Alliance of Genome Resources disease annotations
Further genes annotated only to more specific terms: 313
Evidence codes: IEP expression pattern

Associated genes (2):
- DRD4 (dopamine receptor D4): marker, IEP PMID:21906006
- DRD5 (dopamine receptor D5): marker, IEP PMID:21906006

Disease: pervasive developmental disorder
A developmental disorder of mental health that refers to a group of five disorders characterized by impairments in socialization and communication, as well as restricted interests and repetitive behaviors.
Identifier: DOID:0060040
Synonyms: pervasive child development disorders; pervasive development disorder; pervasive development disorders
Parent terms: is a developmental disorder of mental health; is a Neurodevelopmental Disorders
Child terms with annotated genes: autism spectrum disorder (309); congenital variant of Rett syndrome (1); Rett syndrome (5)
